GO Biological Process Annotations 2015
Organism: Homo sapiens
Source: Harmonizome

FGFR2 (fibroblast growth factor receptor signaling pathway involved in positive regulation of cell proliferation in bone marrow; The series of molecular signals generated as a consequence of a fibroblast growth factor receptor binding to one of its physiological ligands, which activates or increases the frequency, rate or extent of cell proliferation in the bone marrow. (Gene Ontology, GO_0035604))
CNOT6, CNOT9 (positive regulation of ligand-dependent nuclear receptor transcription coactivator activity; Any process that activates or increases the frequency, rate or extent of ligand-dependent nuclear receptor transcription coactivator activity. (Gene Ontology, GO_2000327))
DRD2, DRD3, PALM (negative regulation of dopamine receptor signaling pathway; Any process that stops, prevents, or reduces the frequency, rate or extent of dopamine receptor protein signaling pathway activity. A dopamine receptor signaling pathway is the series of molecular signals generated as a consequence of a dopamine receptor binding to one of its physiological ligands. (Gene Ontology, GO_0060160))
EIF2AK1, RXRA, TNF (regulation of translational initiation by iron; Any process that modulates the frequency, rate or extent of the translation of certain mRNAs involved in iron metabolism; regulated by the concentration of iron. (Gene Ontology, GO_0006447))
GIPR (gastric inhibitory peptide signaling pathway; The series of molecular signals generated as a consequence of a gastric inhibitory peptide (GIP) binding to a cell surface receptor. The pathway proceeds with the receptor transmitting the signal to a heterotrimeric G-protein complex and ends with regulation of a downstream cellular process, e.g. transcription. (Gene Ontology, GO_0038192))
NF2, PPP2CA, PPP2R1A, SOCS1 (negative regulation of tyrosine phosphorylation of stat3 protein; Any process that stops, prevents, or reduces the frequency, rate or extent of the introduction of a phosphate group to a tyrosine residue of a Stat3 protein. (Gene Ontology, GO_0042518))
SRP54 (srp-dependent cotranslational protein targeting to membrane, signal sequence recognition; The process in which SRP binds to the signal peptide in a nascent protein, causing protein elongation to pause, during cotranslational membrane targeting. (Gene Ontology, GO_0006617))
ESM1 (positive regulation of hepatocyte growth factor receptor signaling pathway; Any process that activates or increases the frequency, rate or extent of hepatocyte growth factor receptor signaling pathway. (Gene Ontology, GO_1902204))
NCOR1, PPARA (regulation of glycolytic process by regulation of transcription from rna polymerase ii promoter; Any process that modulates the frequency, rate or extent of glycolysis by modulating the frequency, rate or extent of transcription from an RNA polymerase II promoter. (Gene Ontology, GO_0072361))
NACC2 (negative regulation of g1/s transition of mitotic cell cycle by negative regulation of transcription from rna polymerase ii promoter; Any process that stops, prevents, or reduces the frequency, rate or extent of G1/S transition of mitotic cell cycle by stopping, preventing, or reducing the frequency, rate or extent of transcription from an RNA polymerase II promoter. (Gene Ontology, GO_1900477))
SETX (positive regulation of dna-templated transcription, termination; Any process that increases the rate, frequency or extent of DNA-templated transcription termination, the process in which transcription is completed; the formation of phosphodiester bonds ceases, the RNA-DNA hybrid dissociates, and RNA polymerase releases the DNA. (Gene Ontology, GO_0060566))
FOXA2, NCOA1, USF1, USF2 (carbon catabolite regulation of transcription from rna polymerase ii promoter; A transcription regulation process in which the presence of one carbon source leads to the modulation of the frequency, rate, or extent of transcription, from an RNA polymerase II promoter, of specific genes involved in the metabolism of other carbon sources. (Gene Ontology, GO_0000429))
DEDD, FLNA, MACROH2A1, MACROH2A2 (negative regulation of transcription from rna polymerase i promoter; Any process that stops, prevents, or reduces the frequency, rate or extent of transcription from an RNA polymerase I promoter. (Gene Ontology, GO_0016479))
AHR, CAND1, WNT10B (positive regulation of rna polymerase ii transcriptional preinitiation complex assembly; Any process that activates or increases the frequency, rate or extent of RNA polymerase II transcriptional preinitiation complex assembly. (Gene Ontology, GO_0045899))
DEDD, MACROH2A1, MACROH2A2 (negative regulation of transcription of nuclear large rrna transcript from rna polymerase i promoter; Any process that stops, prevents or reduces the frequency, rate or extent of transcription of nuclear large rRNA transcript from RNA polymerase I promoter. (Gene Ontology, GO_1901837))
HMGB1, THRA (negative regulation of rna polymerase ii transcriptional preinitiation complex assembly; Any process that stops, prevents, or reduces the frequency, rate or extent of RNA polymerase II transcriptional preinitiation complex assembly. (Gene Ontology, GO_0017055))
ADIPOQ, PHF14 (regulation of platelet-derived growth factor receptor-alpha signaling pathway; Any process that modulates the frequency, rate or extent of platelet-derived growth factor receptor-alpha signaling pathway. (Gene Ontology, GO_2000583))
NKX6-1, NKX6-2, PAX6 (regulation of transcription from rna polymerase ii promoter involved in spinal cord motor neuron fate specification; Any process that modulates the frequency, rate or extent of transcription from an RNA polymerase II promoter that results the commitment of a cell to become a motor neuron in the ventral spinal cord. (Gene Ontology, GO_0021912))
LRP1, PTPN2 (negative regulation of platelet-derived growth factor receptor-beta signaling pathway; Any process that stops, prevents or reduces the frequency, rate or extent of platelet-derived growth factor receptor-beta signaling pathway. (Gene Ontology, GO_2000587))
SOX17 (regulation of transcription from rna polymerase ii promoter involved in definitive endodermal cell fate specification; Any process that modulates the frequency, rate or extent of transcription from an RNA polymerase II promoter that ultimately results in a cell being specified to adopt a definitive endodermal cell fate. (Gene Ontology, GO_0060807))
EDN1 (phospholipase d-activating g-protein coupled receptor signaling pathway; The series of molecular signals generated as a consequence of a G-protein coupled receptor binding to its physiological ligand, where the pathway proceeds with activation of phospholipase D (PLD) and a subsequent increase in cellular levels of phosphatidic acid (PA). (Gene Ontology, GO_0031583))
RAMAC (recruitment of mrna capping enzyme to rna polymerase ii holoenzyme complex; The process in which the guanylyltransferase enzyme responsible for adding a 7-methylguanosine cap on pre-mRNA becomes associated with the RNA polymerase II holoenzyme complex and the 5' end of a transcript. (Gene Ontology, GO_0036031))
CDK2 (positive regulation of dna-dependent dna replication initiation; Any process that activates or increases the frequency, rate or extent of initiation of DNA-dependent DNA replication. (Gene Ontology, GO_0032298))
TCF7L1, ZNF268 (positive regulation of transcription from rna polymerase ii promoter during mitosis; Any process that activates or increases the frequency, rate or extent of transcription from an RNA polymerase II promoter during mitosis. (Gene Ontology, GO_0046022))
ELL, ICE1, ICE2, SNAPC4, ZC3H8 (snrna transcription from rna polymerase iii promoter; The synthesis of small nuclear RNA (snRNA) from a DNA template by RNA Polymerase III (Pol III), originating at a Pol III promoter. (Gene Ontology, GO_0042796))
POLR2D (recruitment of 3'-end processing factors to rna polymerase ii holoenzyme complex; The process in which proteins required for 3'-end transcript processing become associated with the RNA polymerase II holoenzyme complex and the 3' end of a transcript. (Gene Ontology, GO_0034402))
DNA2, FEN1, LIG1 (dna replication, removal of rna primer; Removal of the Okazaki RNA primer from the lagging strand of replicating DNA, by a combination of the actions of DNA polymerase, DNA helicase and an endonuclease. (Gene Ontology, GO_0043137))
PPARA (regulation of glycolytic by positive regulation of transcription from rna polymerase ii promoter; Any process that modulates the frequency, rate or extent of glycolysis by activating or increasing the frequency, rate or extent of transcription from an RNA polymerase II promoter. (Gene Ontology, GO_0072363))
HMOX1, HRG, SLC40A1 (regulation of transcription from rna polymerase ii promoter in response to iron; Any process that modulates the frequency, rate or extent of transcription from an RNA polymerase II promoter in response to an iron stimulus. (Gene Ontology, GO_0034395))
CHRM1, CHRM2, CHRM3, CHRM4, CHRM5 (adenylate cyclase-inhibiting g-protein coupled acetylcholine receptor signaling pathway; The series of molecular signals generated as a consequence of a G-protein coupled acetylcholine receptor binding to its physiological ligand, where the pathway proceeds with inhibition of adenylyl cyclase and a subsequent decrease in the concentration of cyclic AMP (cAMP). (Gene Ontology, GO_0007197))
